TBA (M177.1)
Homo sapiens, Blood transcription modules (Li and others, 2014)

Genes (15):
CCR2, CX3CR1, FOSL1, GIMAP6, JPX, LOC100131067, NR4A3, SLC60A2, SLX4IP, TMOD2, VKORC1L1, ZFP3, ZNF485, ZNF573, ZNF623
